embryonic limb morphogenesis
Bos taurus, Gene Ontology annotations

The process, occurring in the embryo, by which the anatomical structures of the limb are generated and organized. A limb is an appendage of an animal used for locomotion or grasping.

Identifier: GO:0030326
Parent terms: is a limb morphogenesis; is a embryonic appendage morphogenesis
Child terms with annotated genes: embryonic forelimb morphogenesis (3); embryonic hindlimb morphogenesis (3); embryonic skeletal limb joint morphogenesis (1); embryonic digit morphogenesis (10)
Aspect: biological process
Evidence codes: IEA electronic annotation; ISS sequence or structural similarity

Genes annotated directly (5):
- WNT5A (Wnt family member 5A): involved in, ISS
- HOXA11 (homeobox A11): involved in, ISS
- PRICKLE1 (prickle planar cell polarity protein 1): involved in, IEA
- MEGF8 (multiple EGF like domains 8): involved in, IEA
- SP9 (Sp9 transcription factor): involved in, IEA

Further genes annotated to more specific terms (13):
- AFF3 (ALF transcription elongation factor 3)
- HDAC1 (histone deacetylase 1)
- INTU (inturned planar cell polarity protein)
- MAP3K20 (mitogen-activated protein kinase kinase kinase 20)
- NIPBL (NIPBL cohesin loading factor)
- OSR1 (odd-skipped related transcription factor 1)
- SALL1 (spalt like transcription factor 1)
- SHH (sonic hedgehog signaling molecule)
- TBX2 (T-box transcription factor 2)
- TFAP2A (transcription factor AP-2 alpha)
- TMEM107 (transmembrane protein 107)
- TWIST1 (twist family bHLH transcription factor 1)
- WDPCP (WD repeat containing planar cell polarity effector)
